# PMC6328551-41467 2018 8004 MOESM4 ESM.xlsx-Function-Up Regulated Without AMPK Substrate Motif Blue Dots In Fig 2C

Organism: Homo sapiens
Source: Enrichr library Rummagene signatures
Set type: gene sets mined from supplementary tables of open-access papers
Resource: https://rummagene.com/

Labelled up (49):
ESYT2, PHF2, CGN, CHD2, KIF18B, NCOA5, CHCHD3, AHNAK, DNM1, PEX1, LIMCH1, CDCA5, KMT2D, H1-2, ADD1, USP42, PTMS, ICE1, TGOLN2, POM121, RSF1, SMARCA4, NIPBL, POM121C, MRGBP,
LCOR, SQSTM1, NUMA1, PDS5B, GLI3, SCRIB, POM121B, SUN2, ARVCF, FARP1, CAAP1, SLC26A6, PLEC, LMNA, PCM1, FAM234B, PKP2, ABLIM1, SRRM2, LARP7, KLF3, PHF14, ATRX, ATAD2

Study: PMC6328551
